Compounds and their targets, DGIdb
Organism: Homo sapiens

PMID26004420-Compound-WO2013028474C: KCNJ1 (TTD)
PMID26004420-Compound-WO2013039802A: KCNJ1 (TTD)
PMID26004420-Compound-WO2013039802C: KCNJ1 (TTD)
PMID26004420-Compound-WO2014099633D: KCNJ1 (TTD)
PMID26004420-Compound-WO2014150132A: KCNJ1 (TTD)
PMID26004420-Compound-U2014S0288042A: KCNJ1 (TTD)
PMID26004420-Compound-US20140309213A: KCNJ1 (TTD)
PMID26004420-Compound-US20140336177D: KCNJ1 (TTD)
PMID26004420-Compound-WO2012058116B: KCNJ1 (TTD)
PMID26004420-Compound-WO2012058116C: KCNJ1 (TTD)
PMID26004420-Compound-WO2013062892E: KCNJ1 (TTD)
PMID26004420-Compound-WO2014015495A: KCNJ1 (TTD)
PMID26004420-Compound-WO2014015495C: KCNJ1 (TTD)
PMID26004420-Compound-WO2014085210A: KCNJ1 (TTD)
PMID26004420-Compound-WO2014085210B: KCNJ1 (TTD)
PMID26004420-Compound-WO2014126944B: KCNJ1 (TTD)
PMID26004420-Compound-WO2015017305D: KCNJ1 (TTD)
PMID26004420-Compound-WO2015017305E: KCNJ1 (TTD)
PMID26004420-Compound-WO2015017305F: KCNJ1 (TTD)
PMID26004420-Compound-US20140031349A: KCNJ1 (TTD)
PMID26004420-Compound-US20140031349B: KCNJ1 (TTD)
PMID26004420-Compound-US20140031349C: KCNJ1 (TTD)
PMID26004420-Compound-US20140142115B: KCNJ1 (TTD)
PMID26004420-Compound-US20140336177E: KCNJ1 (TTD)
PMID26004420-Compound-WO2010129379C: KCNJ1 (TTD)
PMID26004420-Compound-WO2012058116A: KCNJ1 (TTD)
PMID26004420-Compound-WO2013028474A: KCNJ1 (TTD)
PMID26004420-Compound-WO2013028474B: KCNJ1 (TTD)
PMID26004420-Compound-WO2014015495B: KCNJ1 (TTD)
PMID26004420-Compound-WO2014015495D: KCNJ1 (TTD)
PMID26004420-Compound-WO2014150132B: KCNJ1 (TTD)
PMID26004420-Compound-WO2014150132C: KCNJ1 (TTD)
PMID26004420-Compound-U2014S0288042C: KCNJ1 (TTD)
PMID26004420-Compound-US20140142115C: KCNJ1 (TTD)
PMID26004420-Compound-US20140275020D: KCNJ1 (TTD)
PMID26004420-Compound-US20140275020E: KCNJ1 (TTD)
PMID26004420-Compound-WO2012058134A: KCNJ1 (TTD)
PMID26004420-Compound-WO2012058134C: KCNJ1 (TTD)
PMID26004420-Compound-WO2013039802B: KCNJ1 (TTD)
PMID26004420-Compound-WO2013062892D: KCNJ1 (TTD)
